# tRNA wobble base 5-methoxycarbonylmethyl-2-thiouridinylation

Organism: Canis lupus familiaris
Source: Gene Ontology annotations
Aspect: biological process
Evidence codes: IBA biological aspect of ancestor; IEA electronic annotation

The process whereby a wobble base uridine residue in a tRNA is modified to 5-methoxycarbonylmethyl-2-thiouridine.

Genes annotated directly (2):
- ELP1 (elongator acetyltransferase complex subunit 1): involved in, IBA; IEA
- ELP3 (elongator acetyltransferase complex subunit 3): involved in, IBA; IEA

Identifier: GO:0002926
Synonyms: mcm5 modification; mcm5s2U34 biosynthesis; tRNA wobble base 5-methoxycarbonylmethyl-2-thiouridine biosynthesis
Parent terms: is a tRNA wobble uridine modification
